Pathway: Trastuzumab Action Pathway
Species: Mus musculus
Database: SMPDB, Enrichment Map gene sets
Identifier: SMP0000476
Note: members projected from human orthologs

Genes (1):
Egfr
